# BIOCARTA_SRCRPTP_PATHWAY

Organism: Mus musculus
Source: MSigDB 2026.2.Mm, BioCarta pathways

Activation of Src by Protein-tyrosine phosphatase alpha. Progression through the cell cycle is accompanied by activation of the proto-oncogene c-Src, a protein tyrosine kinase. Overexpression of Src leads to tyrosine phosphorylation of multiple protein substrates and cellular transformation. During interphase the Src protein folds back upon itself to stay in the inactive state, with a phophotyrosine residue in one domain at Tyrosine 529 bound by an SH2 domain in the same protein. Activation of c-Src involves protein-tyrosine phosphatase alpha (PTP-alpha, or RPTP-alpha), a transmembrane protein with a cytoplasmic phosphatase domain. A variety of evidence has indicated that PTP-alpha dephosphorylates c-Src at Tyr529, allowing Src to open up and become activated, and that this activation occurs in association with mitosis. To activate Src, PTP-alpha must first open up the folded Src through binding itself to the phosphorylated Src domain, a process blocked by binding of Grb-2 to PTP-alpha at phosphorylated Tyr789. PTP-alpha phosphorylated at Tyr789 also binds to the Src SH2 domain, causing the Src structure to open at Src Tyr529 to become available for dephosphorylation. During mitosis the mitotic kinase Cdc-2 phosphorylates Src, along with other cellular substrates, and in so doing makes Src more prone PTP-alpha dephosphorylation and activation. The activity of PTP-alpha toward Src is also regulated by phosphorylation of PTP-alpha by protein kinase C at serines 180 and 204, releasing the inhibition of PTP-alpha by Grb-2. In the normal cell cycle, Src activity is down-regulated after cell division through dephosphorylation by protein phosphatases and phosphorylation by Csk (C-terminal src kinase) and PTP-alpha dephoshorylation returns the cycle to its interphase condition. The regulation of Src activity during mitosis demonstrates how protein phosphorylation can shifts the delicate equilibrium of molecular interactions and cellular responses.

Members (10):
- Ccnb1 (cyclin B1)
- Cdk1 (cyclin dependent kinase 1)
- Ptpra (protein tyrosine phosphatase receptor type A)
- Grb2 (growth factor receptor bound protein 2)
- Prkca (protein kinase C, alpha)
- Cdc25b (cell division cycle 25B)
- Csk (c-src tyrosine kinase)
- Cdc25a (cell division cycle 25A)
- Prkcb (protein kinase C, beta)
- Cdc25c (cell division cycle 25C)
